# import into cell

Organism: Arabidopsis thaliana
Source: Gene Ontology annotations
Aspect: biological process
Evidence codes: IMP mutant phenotype

The directed movement of some substance from outside of a cell into a cell. This may occur via transport across the plasma membrane or via endocytosis.

Genes annotated directly (2):
- ABCG40 (pleiotropic drug resistance 12): involved in, IMP PMID:26334616
- ABCG30 (pleiotropic drug resistance 2): involved in, IMP PMID:26334616

Further genes annotated to more specific terms (118):
AAP1, AAT1, ABCB1, ABCB21, ABCB4, ABCI18, ADL6, alpha-ADR, AMSH3, AT1G03050, AT1G05020, AT1G14686, AT1G14910, AT1G18910, AT1G21630, AT1G21660, AT1G25240, AT1G30280, AT1G33340, AT1G47830, AT1G60160, AT1G68110, AT1G74770, AT1G78560, AT2G01600,
AT2G01920, AT2G04620, AT2G20760, AT2G25430, AT2G39210, AT3G01760, AT3G08530, AT3G11130, AT3G51890, AT3G58600, AT4G02650, AT4G11380, AT4G12770, AT4G12780, AT4G23460, AT4G25940, AT4G32285, AT4G34660, AT4G36520, AT4G40080, AT5G10410, AT5G11490, AT5G14880, AT5G22780, AT5G24710,
AT5G35200, AT5G46630, AT5G57200, AT5G57460, AT5G65370, AUL1, AUX1, CAT8, CIPK23, CLC2, COPT2, CPI1, DL1, DL1B, DL3, EHD1, EHD2, FLOT1, FLS2, FRO1, FRO2, FRO3, FRO4, FRO5, FRO6,
FRO7, FRO8, GN, GNL1, GRV2, HAK5, JAC1, KCO1, KCO6, KT1, KT2, KUP10, KUP11, KUP3, KUP5, KUP6, KUP7, KUP9, LAX1, LAX3, LHT1, NAT12, NHX1, NHX2, NHX3,
NHX4, NHX5, NHX6, NHX8, PAT2, PDE135, PIP5K4, PIP5K6, SFC, SOS1, SYP132, SYTA, TPLATE, TRH1, UMAMIT14, VPS34, ZIP11, ZIP2

Identifier: GO:0098657
Parent terms: is a transport
Child terms with annotated genes: endocytosis (64); siderophore-iron import into cell (8); import across plasma membrane (47)
